proventriculus
Drosophila melanogaster, FlyEnrichr library Anatomy GeneRIF

Set type: genes linked to the term through PubMed papers that mention both

Genes (17):
- Crys (Crystallin)
- dve (defective proventriculus)
- foxo (forkhead box, sub-group O)
- Hand (hand)
- InR (Insulin-like receptor)
- Ire1 (Inositol-requiring enzyme-1)
- KCNQ (KCNQ potassium channel)
- mirr (mirror)
- Mvl (Malvolio)
- N (Notch)
- Pgant4 (Polypeptide N-Acetylgalactosaminyltransferase 4)
- salr (spalt-related)
- Sur (Sulfonylurea receptor)
- Tango1 (Transport and Golgi organization 1)
- TfAP-2 (Transcription factor AP-2)
- Xbp1 (X box binding protein-1)
- zfh2 (Zn finger homeodomain 2)
